# positive regulation of lipid biosynthetic process

Organism: Macaca mulatta
Source: Gene Ontology annotations
Aspect: biological process
Evidence codes: IEA electronic annotation

Any process that activates or increases the frequency, rate or extent of the chemical reactions and pathways resulting in the formation of lipids.

Genes annotated directly: involved in, IEA (11):
SIRT4, CREB1, NR1H3, APOE, FAM120A, PPARA, ABHD6, AKT1, MLXIPL, PCK1, MTOR

Further genes annotated to more specific terms (55):
ABCD1, ABCD2, ABCG1, ABCG4, ACSL3, APOA4, APOA5, BMP6, CD74, CGA, CHP1, CNEP1R1, DGKH, ELOVL5, ENPP7, FGF1, FSHB, GNAI1, HTR2A, HTR2B, HTR2C, IFNG, IL1B, KAT2B, KAT5,
LDLR, LPGAT1, MAPK1, MID1IP1, NR1D1, NR1H2, NR1H4, PAQR3, PITPNM1, PITPNM2, PLA2G3, PLA2G6, PLAA, PLCH2, PLIN5, PRKACA, PRKCD, PTGS2, SCAP, SCARB1, SIRT2, SLC27A1, SLC45A3, SPHK2, SREBF1,
SREBF2, STAR, STARD4, TNF, WNT4

Identifier: GO:0046889
Synonyms: positive regulation of lipid anabolism; positive regulation of lipid biosynthesis; positive regulation of lipid formation; positive regulation of lipid synthesis; positive regulation of lipogenesis; up regulation of lipid biosynthetic process
Parent terms: is a positive regulation of biosynthetic process; is a positive regulation of lipid metabolic process; is a regulation of lipid biosynthetic process
Regulates: positively regulates lipid biosynthetic process
Child terms with annotated genes: positive regulation of triglyceride biosynthetic process (9); positive regulation of steroid biosynthetic process (19); positive regulation of fatty acid biosynthetic process (18); positive regulation of phospholipid biosynthetic process (10); positive regulation of sphingolipid biosynthetic process (4)
